Organism: Caenorhabditis elegans
Source: Alliance of Genome Resources disease annotations
Evidence codes: IEA electronic annotation

Associated genes (177):
- Y39G8B.1: marker via orthology, IEA based on AKR1B1 (Hsa)
- cyp-33C12: implicated via orthology, IEA based on CYP2E1 (Hsa)
- gldc-1: marker via orthology, IEA based on GLDC (Hsa)
- fbxo-11.2: marker via orthology, IEA based on FBXO11 (Hsa)
- wrt-7: marker via orthology, IEA based on SHH (Hsa)
- let-526: marker via orthology, IEA based on ARID1A (Hsa) | implicated via orthology, IEA based on ARID1A (Hsa)
- sod-3: implicated via orthology, IEA based on SOD2 (Hsa)
- cyp-33D1: implicated via orthology, IEA based on CYP2E1 (Hsa)
- fubl-1: marker via orthology, IEA based on FUBP1 (Hsa)
- ceh-2: implicated via orthology, IEA based on EMX2 (Hsa)
- ptp-2 (Tyrosine-protein phosphatase non-receptor type ptp-2): implicated via orthology, IEA based on PTPN11 (Hsa)
- gst-10: implicated via orthology, IEA based on GSTM1 (Hsa)
- ver-4: implicated via orthology, IEA based on KDR (Hsa)
- cyd-1: marker via orthology, IEA based on CCND2 (Hsa)
- brc-1: marker via orthology, IEA based on BRCA1 (Hsa) | implicated via orthology, IEA based on BRCA1 (Hsa)
- gpx-3 (Glutathione peroxidase 3): implicated via orthology, IEA based on GPX3 (Hsa); IEA based on GPX1 (Hsa), GPX3 (Hsa)
- C07D8.6: marker via orthology, IEA based on AKR1B1 (Hsa)
- cyp-36A1: implicated via orthology, IEA based on CYP2E1 (Hsa)
- nkb-2: implicated via orthology, IEA based on ATP4B (Hsa)
- aat-3: marker via orthology, IEA based on SLC7A5 (Hsa)
- iglr-1: marker via orthology, IEA based on LRRN1 (Hsa)
- unc-34: implicated via orthology, IEA based on ENAH (Hsa)
- utx-1 (JmjC domain-containing protein): implicated via orthology, IEA based on KDM6A (Hsa)
- xpg-1: implicated via orthology, IEA based on ERCC5 (Hsa)
- rnt-1 (Runt-related transcription factor rnt-1): marker via orthology, IEA based on RUNX1 (Hsa), RUNX3 (Hsa)
- ver-3: implicated via orthology, IEA based on KDR (Hsa)
- aspm-1: marker via orthology, IEA based on ASPM (Hsa)
- ZC443.1: marker via orthology, IEA based on AKR1B1 (Hsa)
- age-1: implicated via orthology, IEA based on PIK3CA (Hsa) | marker via orthology, IEA based on PIK3CA (Hsa)
- cyp-35C1: implicated via orthology, IEA based on CYP2E1 (Hsa)
- sgca-1: marker via orthology, IEA based on SGCE (Hsa)
- dach-1: implicated via orthology, IEA based on CYP2E1 (Hsa)
- clp-1: implicated via orthology, IEA based on CAPN9 (Hsa)
- ptc-1: marker via orthology, IEA based on PTCH1 (Hsa) | implicated via orthology, IEA based on PTCH1 (Hsa)
- ZK697.8: marker via orthology, IEA based on TTR (Hsa)
- set-16 (PHD-type domain-containing protein): implicated via orthology, IEA based on KMT2C (Hsa) | marker via orthology, IEA based on KMT2D (Hsa)
- mig-15: marker via orthology, IEA based on MAP4K4 (Hsa)
- hmp-2: marker via orthology, IEA based on CTNNB1 (Hsa)
- clp-7: implicated via orthology, IEA based on CAPN9 (Hsa)
- aat-2: marker via orthology, IEA based on SLC7A5 (Hsa)
- sod-2: implicated via orthology, IEA based on SOD2 (Hsa)
- cyp-33D3: implicated via orthology, IEA based on CYP2E1 (Hsa)
- hda-1: implicated via orthology, IEA based on HDAC2 (Hsa) | marker via orthology, IEA based on HDAC2 (Hsa)
- daf-18: marker via orthology, IEA based on PTEN (Hsa)
- cyp-33B1: implicated via orthology, IEA based on CYP2E1 (Hsa)
- cyp-35A3: implicated via orthology, IEA based on CYP2E1 (Hsa)
- gst-23: implicated via orthology, IEA based on GSTM1 (Hsa)
- cyp-35D1: implicated via orthology, IEA based on CYP2E1 (Hsa)
- cpin-1 (Amidohydrolase-related domain-containing protein): marker via orthology, IEA based on GDA (Hsa)
- abl-1: marker via orthology, IEA based on ABL1 (Hsa)
- met-1: marker via orthology, IEA based on SETD2 (Hsa)
- ceh-30: marker via orthology, IEA based on BARHL2 (Hsa)
- dcr-1 (Death-promoting deoxyribonuclease): marker via orthology, IEA based on DICER1 (Hsa)
- cone-1: marker via orthology, IEA based on CUX1 (Hsa)
- let-60: implicated via orthology, IEA based on KRAS (Hsa)
- rsp-3 (putative splicing factor, arginine/serine-rich 3): marker via orthology, IEA based on SRSF1 (Hsa)
- csb-1: implicated via orthology, IEA based on ERCC6 (Hsa)
- mes-2: marker via orthology, IEA based on EZH2 (Hsa) | implicated via orthology, IEA based on EZH2 (Hsa)
- arx-3: marker via orthology, IEA based on ARPC1B (Hsa)
- cyp-34A2: implicated via orthology, IEA based on CYP2E1 (Hsa)
- unc-38 (Acetylcholine receptor subunit alpha-type unc-38): implicated via orthology, IEA based on CHRNA3 (Hsa)
- jmjd-2: implicated via orthology, IEA based on KDM4B (Hsa)
- cyp-33C1: implicated via orthology, IEA based on CYP2E1 (Hsa)
- rbr-2: marker via orthology, IEA based on KDM5C (Hsa)
- ubr-5: marker via orthology, IEA based on UBR5 (Hsa)
- trt-1: marker via orthology, IEA based on TERT (Hsa)
- apr-1: implicated via orthology, IEA based on APC (Hsa)
- src-2: marker via orthology, IEA based on SRC (Hsa)
- egl-15: marker via orthology, IEA based on FGFR2 (Hsa), FGFR4 (Hsa) | implicated via orthology, IEA based on FGFR4 (Hsa); IEA based on FGFR2 (Hsa), FGFR4 (Hsa)
- acn-1: implicated via orthology, IEA based on ACE (Hsa)
- ver-1: implicated via orthology, IEA based on KDR (Hsa)
- cdk-12: marker via orthology, IEA based on CDK12 (Hsa)
- cyp-34A8: implicated via orthology, IEA based on CYP2E1 (Hsa)
- fubl-4: marker via orthology, IEA based on FUBP1 (Hsa)
- gpx-4: implicated via orthology, IEA based on GPX3 (Hsa)
- efn-4: marker via orthology, IEA based on EFNB2 (Hsa); IEA based on EFNB1 (Hsa)
- vab-2: marker via orthology, IEA based on EFNB2 (Hsa); IEA based on EFNB1 (Hsa)
- cyp-23A1: implicated via orthology, IEA based on CYP2E1 (Hsa)
- tes-1: marker via orthology, IEA based on TES (Hsa)
- R09H10.3: marker via orthology, IEA based on TTR (Hsa)
- sma-6: implicated via orthology, IEA based on ACVR1B (Hsa) | marker via orthology, IEA based on ACVR1B (Hsa)
- adr-2: marker via orthology, IEA based on ADAR (Hsa)
- jmjd-3.2: implicated via orthology, IEA based on KDM6A (Hsa)
- dre-1: marker via orthology, IEA based on FBXO11 (Hsa)
- stim-1: marker via orthology, IEA based on STIM1 (Hsa)
- idh-2: marker via orthology, IEA based on IDH2 (Hsa)
- exc-15: marker via orthology, IEA based on AKR1B1 (Hsa)
- C56G3.2: marker via orthology, IEA based on AKR1B1 (Hsa)
- K03B8.6: marker via orthology, IEA based on MMP9 (Hsa)
- cyp-34A6: implicated via orthology, IEA based on CYP2E1 (Hsa)
- vab-1 (Ephrin receptor 1): marker via orthology, IEA based on EPHB1 (Hsa)
- atf-8: marker via orthology, IEA based on HLF (Hsa)
- cyp-35A2: implicated via orthology, IEA based on CYP2E1 (Hsa)
- cyp-33C11: implicated via orthology, IEA based on CYP2E1 (Hsa)
- F55C10.5: marker via orthology, IEA based on PPP1R14A (Hsa)
- daf-1: implicated via orthology, IEA based on ACVR1B (Hsa) | marker via orthology, IEA based on ACVR1B (Hsa)
- gap-2 (Ras GTPase-activating protein gap-2): marker via orthology, IEA based on DAB2IP (Hsa) | implicated via orthology, IEA based on DAB2IP (Hsa)
- nkb-3: implicated via orthology, IEA based on ATP4B (Hsa)
- ptc-3: marker via orthology, IEA based on PTCH1 (Hsa) | implicated via orthology, IEA based on PTCH1 (Hsa)
- F46H5.4 (C2 DOCK-type domain-containing protein): marker via orthology, IEA based on DOCK6 (Hsa)
- ced-9: marker via orthology, IEA based on BCL2L1 (Hsa); IEA based on BCL2 (Hsa)
- nkb-1: implicated via orthology, IEA based on ATP4B (Hsa)
- hda-3: implicated via orthology, IEA based on HDAC2 (Hsa) | marker via orthology, IEA based on HDAC2 (Hsa)
- cyp-35B1: implicated via orthology, IEA based on CYP2E1 (Hsa)
- cyp-33C5: implicated via orthology, IEA based on CYP2E1 (Hsa)
- sta-1: marker via orthology, IEA based on STAT3 (Hsa)
- cyp-33C3: implicated via orthology, IEA based on CYP2E1 (Hsa)
- C01G5.5: marker via orthology, IEA based on AKR1B1 (Hsa)
- ddr-2: implicated via orthology, IEA based on DDR2 (Hsa)
- cyp-33A1: implicated via orthology, IEA based on CYP2E1 (Hsa)
- src-1: marker via orthology, IEA based on SRC (Hsa)
- cyp-33C4: implicated via orthology, IEA based on CYP2E1 (Hsa)
- trp-2 (Transient receptor ion channel domain-containing protein): marker via orthology, IEA based on TRPC1 (Hsa)
- cyp-33E2: implicated via orthology, IEA based on CYP2E1 (Hsa)
- wrt-1: marker via orthology, IEA based on SHH (Hsa)
- cyp-35B3: implicated via orthology, IEA based on CYP2E1 (Hsa)
- cyp-34A5: implicated via orthology, IEA based on CYP2E1 (Hsa)
- fubl-2: marker via orthology, IEA based on FUBP1 (Hsa)
- plr-1 (putative E3 ubiquitin-protein ligase plr-1): marker via orthology, IEA based on RNF43 (Hsa)
- pcn-1: marker via orthology, IEA based on PCNA (Hsa)
- cyp-33C9: implicated via orthology, IEA based on CYP2E1 (Hsa)
- him-10: marker via orthology, IEA based on NUF2 (Hsa)
- efn-2 (Ephrin RBD domain-containing protein): marker via orthology, IEA based on EFNB1 (Hsa); IEA based on EFNB2 (Hsa)
- exos-3: marker via orthology, IEA based on EXOSC3 (Hsa)
- crt-1: marker via orthology, IEA based on CALR (Hsa)
- cec-1: marker via orthology, IEA based on CBX7 (Hsa)
- wrt-6: marker via orthology, IEA based on SHH (Hsa)
- cyp-34A7: implicated via orthology, IEA based on CYP2E1 (Hsa)
- Y39G8B.2 (NADP-dependent oxidoreductase domain-containing protein): marker via orthology, IEA based on AKR1B1 (Hsa)
- ceh-31: marker via orthology, IEA based on BARHL2 (Hsa)
- cyp-34A9: implicated via orthology, IEA based on CYP2E1 (Hsa)
- rict-1: marker via orthology, IEA based on RICTOR (Hsa)
- xpo-1: marker via orthology, IEA based on XPO1 (Hsa)
- F53F1.2: marker via orthology, IEA based on AKR1B1 (Hsa)
- pha-4: implicated via orthology, IEA based on FOXA1 (Hsa) | marker via orthology, IEA based on FOXA1 (Hsa)
- cyp-34A10: implicated via orthology, IEA based on CYP2E1 (Hsa)
- wrt-4: marker via orthology, IEA based on SHH (Hsa)
- adah-1: marker via orthology, IEA based on ADA (Hsa)
- fubl-3: marker via orthology, IEA based on FUBP1 (Hsa)
- cdd-1: marker via orthology, IEA based on CDA (Hsa)
- cyp-35A4: implicated via orthology, IEA based on CYP2E1 (Hsa)
- atm-1: marker via orthology, IEA based on ATM (Hsa)
- cyp-34A1: implicated via orthology, IEA based on CYP2E1 (Hsa)
- mthf-1: implicated via orthology, IEA based on MTHFR (Hsa)
- cyp-33C6: implicated via orthology, IEA based on CYP2E1 (Hsa)
- xpd-1: implicated via orthology, IEA based on ERCC2 (Hsa)
- parp-1: marker via orthology, IEA based on PARP1 (Hsa)
- gpx-5: implicated via orthology, IEA based on GPX3 (Hsa)
- F53H4.6: implicated via orthology, IEA based on ERCC6 (Hsa)
- ssu-1: implicated via orthology, IEA based on SULT1A1 (Hsa)
- ercc-1: marker via orthology, IEA based on ERCC1 (Hsa) | implicated via orthology, IEA based on ERCC1 (Hsa)
- cyp-33C7: implicated via orthology, IEA based on CYP2E1 (Hsa)
- F59F5.3: marker via orthology, IEA based on CSF1R (Hsa)
- clp-6: implicated via orthology, IEA based on CAPN9 (Hsa)
- cyp-35B2: implicated via orthology, IEA based on CYP2E1 (Hsa)
- tbx-2: marker via orthology, IEA based on TBX3 (Hsa)
- shk-1: marker via orthology, IEA based on KCNA5 (Hsa)
- ced-3: implicated via orthology, IEA based on CASP3 (Hsa) | marker via orthology, IEA based on CASP3 (Hsa)
- lrp-2: implicated via orthology, IEA based on LRP1B (Hsa)
- aat-1: marker via orthology, IEA based on SLC7A5 (Hsa)
- cyp-35A1 (CYtochrome P450 family): implicated via orthology, IEA based on CYP2E1 (Hsa)
- cyp-33E1 (CYtochrome P450 family): implicated via orthology, IEA based on CYP2E1 (Hsa)
- sel-2: marker via orthology, IEA based on NBEA (Hsa)
- arrd-6: marker via orthology, IEA based on Txnip (Rno)
- spop-1: marker via orthology, IEA based on SPOP (Hsa)
- rac-2: marker via orthology, IEA based on RAC1 (Hsa)
- cyp-33C2: implicated via orthology, IEA based on CYP2E1 (Hsa)
- wrt-8: marker via orthology, IEA based on SHH (Hsa)
- cyp-33C8: implicated via orthology, IEA based on CYP2E1 (Hsa)
- ndc-80: marker via orthology, IEA based on NDC80 (Hsa)
- efn-3: marker via orthology, IEA based on EFNB1 (Hsa); IEA based on EFNB2 (Hsa)
- ces-2: marker via orthology, IEA based on HLF (Hsa)
- cdd-2: marker via orthology, IEA based on CDA (Hsa)
- let-23 (Receptor tyrosine-protein kinase let-23;receptor protein-tyrosine kinase): implicated via orthology, IEA based on ERBB2 (Hsa)
- eef-2: implicated via orthology, IEA based on EEF2 (Hsa) | marker via orthology, IEA based on EEF2 (Hsa)
- cyp-35A5: implicated via orthology, IEA based on CYP2E1 (Hsa)
- cest-2.1: marker via orthology, IEA based on CES1 (Hsa)

Further genes annotated to more specific terms (41):
- abt-2 (ABC transporter domain-containing protein)
- alr-1 (Homeobox ARX homolog alr-1)
- atgp-1 (Aamy domain-containing protein;alpha-glucosidase)
- atgp-2 (Glycosyl hydrolase family 13 catalytic domain-containing protein)
- bir-1 (Chromosomal passenger complex protein bir-1)
- bir-2 (Baculoviral IAP repeat-containing protein bir-2)
- C05D9.3 (Integrin beta epidermal growth factor-like domain-containing protein;putative integrin beta-like protein C05D9.3)
- C50F2.5 (Tyrosine-protein phosphatase domain-containing protein)
- ceh-53 (Homeobox domain-containing protein)
- cki-2 (Cyclin-dependent kinase inhibitor domain-containing protein)
- ctl-1 (Catalase-2)
- ctl-2 (Peroxisomal catalase 1)
- ctl-3 (Catalase)
- F30F8.9 (Letm1 RBD domain-containing protein)
- F38H4.4 (Tyrosine-protein phosphatase domain-containing protein)
- F55F8.7 (Protein-tyrosine-phosphatase)
- gpx-1 (Glutathione peroxidase 1)
- gpx-2 (Glutathione peroxidase;Glutathione peroxidase 2)
- gpx-6 (Glutathione peroxidase)
- gpx-7 (Glutathione peroxidase)
- mkk-4 (MAP kinase kinase mkk-4)
- mlt-11 (Papilin)
- mre-11 (Double-strand break repair protein mre-11)
- ost-1 (Kazal-like domain-containing protein;SPARC)
- pat-3 (Integrin beta pat-3)
- piit-1 (BPTI/Kunitz inhibitor domain-containing protein)
- plc-1 (1-phosphatidylinositol 4,5-bisphosphate phosphodiesterase epsilon-1;Phosphoinositide phospholipase C)
- pmk-1 (Mitogen-activated protein kinase pmk-1)
- pmk-2 (Mitogen-activated protein kinase pmk-2;mitogen-activated protein kinase)
- pole-1 (DNA polymerase epsilon catalytic subunit)
- rnst-2 (Ribonuclease T2 protein rnst-2)
- rtel-1 (Regulator of telomere elongation helicase 1 homolog)
- sek-6 (mitogen-activated protein kinase kinase)
- sli-1 (E3 ubiquitin-protein ligase CBL)
- T13H5.1 (Receptor-type tyrosine-protein phosphatase kappa;Receptor-type tyrosine-protein phosphatase mu;protein-tyrosine-phosphatase)
- tag-290 (BPTI/Kunitz inhibitor domain-containing protein)
- tra-1 (Sex-determining transformer protein 1)
- vha-11 (V-type proton ATPase subunit C)
- zmp-2 (Matrix metalloproteinase-B)
- zmp-3 (Matrix metalloproteinase-C)
- zmp-5 (Peptidase metallopeptidase domain-containing protein)

Disease: stomach cancer
A gastrointestinal system cancer that is located in the stomach.
Identifier: DOID:10534
Synonyms: cancer of stomach; gastric cancer; gastric cancers; stomach cancers
Parent terms: is a gastrointestinal system cancer; is a Stomach Neoplasms
Child terms with annotated genes: cardia cancer (1); stomach carcinoma (64)
